Organism: Rattus norvegicus
Source: Alliance of Genome Resources disease annotations
Further genes annotated only to more specific terms: 728
Evidence codes: IEA electronic annotation

Associated genes (230):
- Abca2: implicated via orthology, IEA based on ABCA2 (Hsa)
- Acsl4: implicated via orthology, IEA based on ACSL4 (Hsa)
- Acta1: implicated via orthology, IEA based on ACT1 (Sce)
- Acta2: implicated via orthology, IEA based on ACT1 (Sce)
- Actb: implicated via orthology, IEA based on ACT1 (Sce)
- Actbl2: implicated via orthology, IEA based on ACT1 (Sce)
- Actc1: implicated via orthology, IEA based on ACT1 (Sce)
- Actg1: implicated via orthology, IEA based on ACT1 (Sce)
- Actg1-ps4: implicated via orthology, IEA based on ACT1 (Sce)
- Actg1l1: implicated via orthology, IEA based on ACT1 (Sce)
- Actg2: implicated via orthology, IEA based on ACT1 (Sce)
- Actl6b: implicated via orthology, IEA based on ACTL6B (Hsa)
- Afg2a (AAA ATPase AFG2A): implicated via orthology, IEA based on AFG2A (Hsa)
- Agtr2: implicated via orthology, IEA based on AGTR2 (Hsa)
- Aifm1: implicated via orthology, IEA based on AIFM1 (Hsa)
- Ank2: implicated via orthology, IEA based on Ank2 (Dme)
- Ank3: implicated via orthology, IEA based on Ank2 (Dme)
- Arhgef6: implicated via orthology, IEA based on ARHGEF6 (Hsa)
- Arid1b: implicated via orthology, IEA based on ARID1B (Hsa), Arid1b (Mmu)
- Arx: implicated via orthology, IEA based on ARX (Hsa)
- Asxl1: implicated via orthology, IEA based on ASXL1 (Hsa)
- Atf7ip: implicated via orthology, IEA based on wde (Dme)
- Atf7ip2: implicated via orthology, IEA based on wde (Dme)
- Atic: implicated via orthology, IEA based on ATIC (Hsa)
- Atp6v0c: implicated via orthology, IEA based on VMA3 (Sce)
- Atrx: implicated via orthology, IEA based on ATRX (Hsa)
- Bcl11a: implicated via orthology, IEA based on BCL11A (Hsa)
- Bcl11b: implicated via orthology, IEA based on BCL11B (Hsa)
- Bod1: implicated via orthology, IEA based on BOD1 (Dme)
- Bod1l1: implicated via orthology, IEA based on BOD1 (Dme)
- Brpf1: implicated via orthology, IEA based on BRPF1 (Hsa)
- Capn1: implicated via orthology, IEA based on CalpA (Dme)
- Capn11: implicated via orthology, IEA based on CalpA (Dme)
- Capn12: implicated via orthology, IEA based on CalpA (Dme)
- Capn2: implicated via orthology, IEA based on CalpA (Dme)
- Capn3: implicated via orthology, IEA based on CalpA (Dme)
- Capn8: implicated via orthology, IEA based on CalpA (Dme)
- Capn9: implicated via orthology, IEA based on CalpA (Dme)
- Capza2: implicated via orthology, IEA based on Capza2 (Mmu)
- Casr: implicated via orthology, IEA based on CASR (Hsa)
- Cc2d1a: implicated via orthology, IEA based on CC2D1A (Hsa)
- Cc2d2a: implicated via orthology, IEA based on CC2D2A (Hsa)
- Ccdc174: implicated via orthology, IEA based on CCDC174 (Hsa)
- Ccnk: implicated via orthology, IEA based on CCNK (Hsa)
- Cdc42: implicated via orthology, IEA based on CDC42 (Hsa)
- Cdk13 (cyclin-dependent kinase 13): implicated via orthology, IEA based on CDK13 (Hsa)
- Cdk4: implicated via orthology, IEA based on CAK1 (Sce)
- Cdk6: implicated via orthology, IEA based on CAK1 (Sce)
- Cdk8: implicated via orthology, IEA based on CDK8 (Hsa)
- Cdkl5: implicated via orthology, IEA based on CDKL5 (Hsa)
- Chkb: implicated via orthology, IEA based on CHKB (Hsa)
- Cnot2: implicated via orthology, IEA based on CNOT2 (Hsa)
- Cnot3: implicated via orthology, IEA based on CNOT3 (Hsa)
- Cog6: implicated via orthology, IEA based on COG6 (Hsa)
- Cpe: implicated via orthology, IEA based on CPE (Hsa)
- Csnk2a1: implicated via orthology, IEA based on CSNK2A1 (Hsa)
- Csnk2b: implicated via orthology, IEA based on CSNK2B (Hsa)
- Cul4b: implicated via orthology, IEA based on Cul4b (Mmu)
- Dcps: implicated via orthology, IEA based on DCPS (Hsa)
- Ddx6: implicated via orthology, IEA based on DDX6 (Hsa)
- Deaf1: implicated via orthology, IEA based on DEAF1 (Hsa)
- Dlg3: implicated via orthology, IEA based on DLG3 (Hsa)
- Dmd: implicated via orthology, IEA based on DMD (Hsa)
- Dock3: implicated via orthology, IEA based on DOCK3 (Hsa)
- Drd4: implicated via orthology, IEA based on DRD4 (Hsa)
- Dyrk1a: implicated via orthology, IEA based on DYRK1A (Hsa), mbk-1 (Cel)
- Dyrk1b: implicated via orthology, IEA based on mbk-1 (Cel)
- Eed: implicated via orthology, IEA based on EED (Hsa)
- Eif4a3: implicated via orthology, IEA based on EIF4A3 (Hsa)
- Elovl4: implicated via orthology, IEA based on ELOVL4 (Hsa)
- Elp2: implicated via orthology, IEA based on Elp2 (Mmu)
- Eri1: implicated via orthology, IEA based on ERI1 (Hsa)
- Fbxl3: implicated via orthology, IEA based on FBXL3 (Hsa)
- Fgf13: implicated via orthology, IEA based on Fgf13 (Mmu)
- Fgfr1: implicated via orthology, IEA based on FGFR1 (Hsa)
- Fgfr2: implicated via orthology, IEA based on FGFR2 (Hsa)
- Fibp: implicated via orthology, IEA based on FIBP (Hsa)
- Gatad2a: implicated via orthology, IEA based on simj (Dme)
- Gatad2b: implicated via orthology, IEA based on simj (Dme)
- Gdi1: implicated via orthology, IEA based on GDI1 (Hsa)
- Gon4l: implicated via orthology, IEA based on gon4la (Dre)
- Gpi: implicated via orthology, IEA based on GPI (Hsa)
- Gpm6a: implicated via orthology, IEA based on M6 (Dme)
- Gpm6b: implicated via orthology, IEA based on M6 (Dme)
- Gprasp2: implicated via orthology, IEA based on Gprasp2 (Mmu)
- Grin2a (glutamate ionotropic receptor NMDA type subunit 2A): implicated via orthology, IEA based on GRIN2A (Hsa)
- H1f4: implicated via orthology, IEA based on H1-4 (Hsa)
- Hivep2: implicated via orthology, IEA based on Hivep2 (Mmu)
- Hnrnpk: implicated via orthology, IEA based on HNRNPK (Hsa)
- Hnrnpk-ps1 (heterogeneous nuclear ribonucleoprotein K, pseudogene 1): implicated via orthology, IEA based on HNRNPK (Hsa)
- Hpn: implicated via orthology, IEA based on HPN (Hsa)
- Huwe1: implicated via orthology, IEA based on HUWE1 (Hsa)
- Iars1: implicated via orthology, IEA based on IARS1 (Hsa)
- Il1rapl1: implicated via orthology, IEA based on IL1RAPL1 (Hsa)
- Impa1: implicated via orthology, IEA based on IMPA1 (Hsa)
- Inpp5e: implicated via orthology, IEA based on INPP5E (Hsa)
- Irs1: implicated via orthology, IEA based on chico (Dme)
- Irs2: implicated via orthology, IEA based on chico (Dme)
- Irs3: implicated via orthology, IEA based on chico (Dme)
- Irx5 (iroquois homeobox 5): implicated via orthology, IEA based on IRX5 (Hsa)
- Itga2b: implicated via orthology, IEA based on if (Dme)
- Itga4: implicated via orthology, IEA based on if (Dme)
- Itga5: implicated via orthology, IEA based on if (Dme)
- Itga8: implicated via orthology, IEA based on if (Dme)
- Itga9: implicated via orthology, IEA based on if (Dme)
- Itgav: implicated via orthology, IEA based on if (Dme)
- Itsn1: implicated via orthology, IEA based on Dap160 (Dme)
- Itsn2: implicated via orthology, IEA based on Dap160 (Dme)
- Jarid2: implicated via orthology, IEA based on JARID2 (Hsa)
- Kansl1: implicated via orthology, IEA based on nsl1 (Dme)
- Kansl1l: implicated via orthology, IEA based on nsl1 (Dme)
- Kat6b: implicated via orthology, IEA based on KAT6B (Hsa)
- Kat8: implicated via orthology, IEA based on KAT8 (Hsa)
- Kcnh1: implicated via orthology, IEA based on KCNH1 (Hsa)
- Kcnj6 (potassium inwardly-rectifying channel, subfamily J, member 6): implicated via orthology, IEA based on KCNJ6 (Hsa)
- Kcnk4: implicated via orthology, IEA based on KCNK4 (Hsa)
- Kdm3b: implicated via orthology, IEA based on KDM3B (Hsa)
- Kdm5a: implicated via orthology, IEA based on Kdm5 (Dme)
- Kdm5b: implicated via orthology, IEA based on Kdm5 (Dme)
- Kdm5c: implicated via orthology, IEA based on Kdm5 (Dme)
- Kdm5d: implicated via orthology, IEA based on Kdm5 (Dme)
- Kidins220: implicated via orthology, IEA based on KIDINS220 (Hsa)
- Kmt2a: implicated via orthology, IEA based on KMT2A (Hsa)
- Kras: implicated via orthology, IEA based on KRAS (Hsa)
- Larp7: implicated via orthology, IEA based on LARP7 (Hsa)
- Lgi3: implicated via orthology, IEA based on LGI3 (Hsa)
- LOC100359916: implicated via orthology, IEA based on HNRNPK (Hsa)
- Lrrc8c: implicated via orthology, IEA based on LRRC8C (Hsa)
- Mcm3ap: implicated via orthology, IEA based on MCM3AP (Hsa)
- Mecp2: implicated via orthology, IEA based on MECP2 (Hsa)
- Med12: implicated via orthology, IEA based on MED12 (Hsa)
- Med25: implicated via orthology, IEA based on MED25 (Hsa)
- Mef2a: implicated via orthology, IEA based on mef-2 (Cel)
- Mef2b: implicated via orthology, IEA based on mef-2 (Cel)
- Mef2c: implicated via orthology, IEA based on mef-2 (Cel)
- Mef2d: implicated via orthology, IEA based on mef-2 (Cel)
- Meis2: implicated via orthology, IEA based on MEIS2 (Hsa)
- Mtor: implicated via orthology, IEA based on MTOR (Hsa)
- Naa15: implicated via orthology, IEA based on NAT1 (Sce)
- Naa16: implicated via orthology, IEA based on NAT1 (Sce)
- Ndst1: implicated via orthology, IEA based on sfl (Dme)
- Ndst2: implicated via orthology, IEA based on sfl (Dme)
- Ndst3 (N-deacetylase and N-sulfotransferase 3): implicated via orthology, IEA based on sfl (Dme)
- Ndst4: implicated via orthology, IEA based on sfl (Dme)
- Nemf: implicated via orthology, IEA based on NEMF (Hsa)
- Nfib: implicated via orthology, IEA based on NFIB (Hsa)
- Nkap: implicated via orthology, IEA based on NKAP (Hsa)
- Nono: implicated via orthology, IEA based on NONO (Hsa)
- Nr4a2: implicated via orthology, IEA based on NR4A2 (Hsa)
- Nsd2: implicated via orthology, IEA based on NSD2 (Hsa)
- Nudt2: implicated via orthology, IEA based on NUDT2 (Hsa)
- Ophn1: implicated via orthology, IEA based on OPHN1 (Hsa)
- Otud6b: implicated via orthology, IEA based on OTUD6B (Hsa)
- Pah: implicated via orthology, IEA based on PAH (Hsa)
- Pak1: implicated via orthology, IEA based on PAK1 (Hsa)
- Pdzd8 (PDZ domain containing 8): implicated via orthology, IEA based on PDZD8 (Hsa)
- Phip: implicated via orthology, IEA based on PHIP (Hsa)
- Pigf: implicated via orthology, IEA based on PIGF (Hsa)
- Plp1: implicated via orthology, IEA based on M6 (Dme)
- Pogz: implicated via orthology, IEA based on row (Dme)
- Ppm1d: implicated via orthology, IEA based on PPM1D (Hsa)
- Pqbp1: implicated via orthology, IEA based on PQBP1 (Hsa)
- Prdm13: implicated via orthology, IEA based on PRDM13 (Hsa)
- Prmt7: implicated via orthology, IEA based on PRMT7 (Hsa)
- Prss12: implicated via orthology, IEA based on PRSS12 (Hsa)
- Psmb1: implicated via orthology, IEA based on psmb1 (Dre)
- Psmc3: implicated via orthology, IEA based on PSMC3 (Hsa)
- Pus7: implicated via orthology, IEA based on PUS7 (Sce)
- Qrich1: implicated via orthology, IEA based on QRICH1 (Hsa)
- Rala: implicated via orthology, IEA based on RALA (Hsa)
- Rb1: implicated via orthology, IEA based on lin-35 (Cel)
- Rbbp8 (RB binding protein 8, endonuclease): implicated via orthology, IEA based on RBBP8 (Hsa)
- Rbfox1: implicated via orthology, IEA based on Rbfox1 (Dme)
- Rbfox2: implicated via orthology, IEA based on Rbfox1 (Dme)
- Rbfox3: implicated via orthology, IEA based on Rbfox1 (Dme)
- Rbl1: implicated via orthology, IEA based on lin-35 (Cel)
- Rbl2: implicated via orthology, IEA based on lin-35 (Cel)
- Ric1: implicated via orthology, IEA based on RIC1 (Hsa)
- Rnf125: implicated via orthology, IEA based on RNF125 (Hsa)
- Rora: implicated via orthology, IEA based on RORA (Hsa)
- Rpgrip1l: implicated via orthology, IEA based on RPGRIP1L (Hsa)
- Rps6ka3: implicated via orthology, IEA based on RPS6KA3 (Hsa)
- Rspry1: implicated via orthology, IEA based on RSPRY1 (Hsa)
- Rtel1: implicated via orthology, IEA based on RTEL1 (Hsa)
- Ryk: implicated via orthology, IEA based on drl (Dme)
- Sars1: implicated via orthology, IEA based on SARS1 (Hsa)
- Satb1: implicated via orthology, IEA based on SATB1 (Hsa)
- Scaper: implicated via orthology, IEA based on SCAPER (Hsa)
- Setd1b: implicated via orthology, IEA based on SETD1B (Hsa)
- Setd2: implicated via orthology, IEA based on SETD2 (Hsa)
- Sfn: implicated via orthology, IEA based on 14-3-3ζ (Dme)
- Sfnl1: implicated via orthology, IEA based on 14-3-3ζ (Dme)
- Siah1: implicated via orthology, IEA based on SIAH1 (Hsa)
- Slc16a2: implicated via orthology, IEA based on SLC16A2 (Hsa)
- Slc2a1: implicated via orthology, IEA based on SLC2A1 (Hsa)
- Slc35a3: implicated via orthology, IEA based on SLC35A3 (Hsa)
- Slc45a1: implicated via orthology, IEA based on SLC45A1 (Hsa)
- Slc6a8: implicated via orthology, IEA based on SLC6A8 (Hsa)
- Smad4: implicated via orthology, IEA based on SMAD4 (Hsa)
- Smc3: implicated via orthology, IEA based on SMC3 (Hsa)
- Sobp: implicated via orthology, IEA based on SOBP (Hsa)
- Sox6: implicated via orthology, IEA based on SOX6 (Hsa)
- Spen: implicated via orthology, IEA based on SPEN (Hsa)
- Sptbn1: implicated via orthology, IEA based on SPTBN1 (Hsa)
- Srpx2: implicated via orthology, IEA based on SRPX2 (Hsa)
- Svbp: implicated via orthology, IEA based on SVBP (Hsa)
- Taf6: implicated via orthology, IEA based on TAF6 (Hsa)
- Taok1: implicated via orthology, IEA based on TAOK1 (Hsa)
- Tcp1 (t-complex 1): implicated via orthology, IEA based on TCP1 (Hsa)
- Tfe3: implicated via orthology, IEA based on TFE3 (Hsa)
- Thoc6 (THO complex subunit 6): implicated via orthology, IEA based on THOC6 (Hsa)
- Tmem94 (transmembrane protein 94): implicated via orthology, IEA based on TMEM94 (Hsa)
- Trappc9: implicated via orthology, IEA based on Trappc9 (Mmu)
- Trmt10a: implicated via orthology, IEA based on TRM10 (Sce)
- Tsc1: implicated via orthology, IEA based on TSC1 (Hsa)
- Ube3a: implicated via orthology, IEA based on UBE3A (Hsa), Ube3a (Dme)
- Ubr4: implicated via orthology, IEA based on poe (Dme)
- Ubr7: implicated via orthology, IEA based on UBR7 (Hsa)
- Wdr62: implicated via orthology, IEA based on WDR62 (Hsa)
- Ywhab: implicated via orthology, IEA based on 14-3-3ζ (Dme)
- Ywhag: implicated via orthology, IEA based on 14-3-3ζ (Dme)
- Ywhah: implicated via orthology, IEA based on 14-3-3ζ (Dme)
- Ywhaq: implicated via orthology, IEA based on 14-3-3ζ (Dme)
- Ywhaz: implicated via orthology, IEA based on 14-3-3ζ (Dme)
- Zbtb20: implicated via orthology, IEA based on ZBTB20 (Hsa)
- Zc3h14: implicated via orthology, IEA based on Nab2 (Dme)
- Zfp148: implicated via orthology, IEA based on ZNF148 (Hsa)
- Zfp280d: implicated via orthology, IEA based on row (Dme)
- Zfp407: implicated via orthology, IEA based on ZNF407 (Hsa)
- Zic1: implicated via orthology, IEA based on ZIC1 (Hsa)

Disease: intellectual disability
A specific developmental disorder that involves significant limitations both in mental functioning and in adaptive behavior such as communicating, taking care of him or herself, and social skills.
Identifier: DOID:1059
Synonyms: idiocy; intellectual deficiency; INTELLECTUAL DEVELOPMENTAL DISORDER; Intellectual Development Disorder; intellectual development disorders; Intellectual Disabilities
Parent terms: is a specific developmental disorder; is a Neurobehavioral Manifestations; is a Neurodevelopmental Disorders
Child terms with annotated genes: muscular dystrophy-dystroglycanopathy type B1 (8); Birk-Barel syndrome (1); AGAT deficiency (1); deafness-dystonia-optic neuronopathy syndrome (5); Kahrizi syndrome (1); temtamy preaxial brachydactyly syndrome (1); syndromic intellectual disability (131); non-syndromic intellectual disability (37); spastic ataxia (13); cerebellar ataxia, impaired intellectual development, and dysequilibrium syndrome (12); nonprogressive cerebellar ataxia with mental retardation (1); Baraitser-Winter syndrome (9); Warburg micro syndrome (4); Van Maldergem syndrome (2); MASA syndrome (6); Simpson-Golabi-Behmel syndrome type 1 (1); Ohdo syndrome (2); autosomal dominant intellectual developmental disorder (143); autosomal recessive intellectual developmental disorder (123); hypoparathyroidism-retardation-dysmorphism syndrome (2); microcephaly with or without chorioretinopathy, lymphedema, or mental retardation (1); chromosome 15q11.2 deletion syndrome (3); chromosome 15q13.3 microdeletion syndrome (5); chromosome 15q24 deletion syndrome (1); chromosome 3q29 microdeletion syndrome (17); SATB2-associated syndrome (2); Feingold syndrome (2); EAST syndrome (6); Mowat-Wilson syndrome (1); Pitt-Hopkins syndrome (5); Ritscher-Schinzel syndrome 2 (1); dicarboxylic aminoaciduria (1); cerebral cavernous malformation 2 (1); cerebral cavernous malformation 3 (1); Brunner syndrome (1); cleft lip-palate-ectodermal dysplasia syndrome (1); developmental and epileptic encephalopathy 9 (1); hypotonia-cystinuria syndrome (1); ZTTK syndrome (1); congenital disorder of deglycosylation 2 (1); CASGID syndrome (1); proximal renal tubular acidosis-ocular anomaly syndrome (1); Seckel syndrome 4 (1); autosomal recessive cutis laxa type III (2); brachycephaly, trichomegaly, and developmental delay (3); Yoon-Bellen neurodevelopmental syndrome (2); Parkinson's disease 25 (1); Schinzel-Giedion syndrome (1); chromosome 16p11.2 deletion syndrome, 593-kb (32); intellectual disability and myopathy syndrome (1); Guillouet-Gordon syndrome (1); autosomal recessive spinocerebellar ataxia 12 (1); multiple congenital anomalies-hypotonia-seizures syndrome 3 (1); Marinesco-Sjogren syndrome (1); mandibulofacial dysostosis, Guion-Almeida type (1); congenital muscular dystrophy with cataracts and intellectual disability (1); megalencephalic leukoencephalopathy with subcortical cysts 2B (1); spondyloepimetaphyseal dysplasia, Genevieve-type (1); Kleefstra syndrome (3); alopecia-mental retardation syndrome (2)
